Organism: Homo sapiens
Source: Probes & Drugs

Targets (6):
- ALDH1A1 (aldehyde dehydrogenase 1 family member A1): biochemical pActivity 5.5
- GAA (alpha glucosidase): biochemical pActivity 4.43
- GLA (galactosidase alpha): biochemical pActivity 4.45
- IMPA1 (inositol monophosphatase 1): biochemical pActivity 4.95
- KDM4E (lysine demethylase 4E): biochemical pActivity 4.5
- L: biochemical pActivity 5.54

Compound: ACETYL HYMETOCHROME
